Disease: glycogen storage disease VII
Species: Mus musculus
Database: Rat Genome Database disease ontology annotations
Description: A glycogen storage disease that is characterized by exercise intolerance, muscle cramping, exertional myopathy, and compensated hemolysis and that has material basis in homozygous or compound heterozygous mutation in the PFKM gene, which encodes muscle phosphofructokinase, on chromosome 12q13.
Identifier: DOID:11721
Synonyms: glycogenosis 7; Glycogen storage disease 7; glycogen storage disease type VII; GSD7; GSD VII; muscle phosphofructokinase deficiencies
Parent terms: is a autosomal recessive disease; is a glycogen storage disease; is a muscular dystrophy
Evidence codes: IAGP association of genotype and phenotype; ISO sequence orthology

Genes annotated directly (2):
- Hif1a (hypoxia inducible factor 1, alpha subunit): IAGP from MouseDO
- Pfkm (phosphofructokinase, muscle): IAGP from MouseDO; ISO from OMIM; ISO PMID:1533013; 2 more
